Organism: Sus scrofa
Source: Gene Ontology annotations
Aspect: biological process
Evidence codes: IBA biological aspect of ancestor; IEA electronic annotation; ISS sequence or structural similarity

Genes annotated directly (5):
- ADIG (adipogenin): involved in, ISS
- CDS1 (CDP-diacylglycerol synthase 1): involved in, IBA
- CDS2 (CDP-diacylglycerol synthase 2): involved in, IBA
- FITM1 (fat storage inducing transmembrane protein 1): involved in, ISS; IBA; IEA
- FITM2 (fat storage inducing transmembrane protein 2): involved in, IBA; IEA; ISS

Genes annotated directly: involved in, IEA (8):
ZFYVE1, BSCL2, SMIM22, AUP1, DAB2IP, MOSPD2, RAB40C, PISD

GO term: lipid droplet formation
A process that results in the assembly, arrangement of constituent parts of a lipid droplet.
Identifier: GO:0140042
Synonyms: adiposome formation; lipid body formation; lipid particle formation
Parent terms: is a lipid droplet organization; is a membraneless organelle assembly; part of lipid storage
